Organism: Homo sapiens
Source: Harmonizome dataset HMDB Metabolites of Enzymes
Set type: metabolite
Association: protein-metabolite associations by manual literature curation
Measurement: association by literature curation

Genes (34):
MOGAT3 DGAT2 LIPF MTTP APOC3 DGAT1 PNLIPRP1 LIPE LIPC APOB CPT2 MGLL PNLIP MOGAT1 CEL SLC27A1 CPT1B PLB1 MOGAT2 PNPLA4 LIPA PNPLA3 APOA1 LPL CPT1A
CD36 CES1 LIPG APOA5 APOA4 CETP P4HB PNLIPRP2 APOE

Gene list: TG(18:3(6Z,9Z,12Z)/18:0/18:3(6Z,9Z,12Z))
Link: http://www.hmdb.ca/metabolites/HMDB52887
